Isotretinoin
Homo sapiens, DSigDB

Evidence: ChEMBL activity

Targets (1):
- THRB (thyroid hormone receptor beta): Potency 28183.8 nM; Potency 22387.2 nM
